Parageusia
Homo sapiens, Human Phenotype Ontology gene annotations

A distortion of the sense of taste, often characterized by the sensation of a metallic taste.

Identifier: HP:0031249
Synonyms: Altered sense of taste; Dysgeusia; Metallic taste; Metallic taste in mouth
Parent terms: is a Abnormality of taste sensation

Genes with this phenotype in their diseases (1):
- TRANK1 (tetratricopeptide repeat and ankyrin repeat containing 1): Kleine-Levin syndrome (ORPHA:33543, frequent)
